Set: IGF1R
Species: Homo sapiens
Database: Harmonizome dataset PhosphoSitePlus Substrates of Kinases
Description: insulin-like growth factor 1 receptor. This receptor binds insulin-like growth factor with a high affinity. It has tyrosine kinase activity. The insulin-like growth factor I receptor plays a critical role in transformation events. Cleavage of the precursor generates alpha and beta subunits. It is highly overexpressed in most malignant tissues where it functions as an anti-apoptotic agent by enhancing cell survival. Alternatively spliced transcript variants encoding distinct isoforms have been found for this gene. [provided by RefSeq, May 2014] (NCBI Entrez Gene Database, 3480)
Link: http://www.ncbi.nlm.nih.gov/gene/3480
Set type: kinase
Association: substrate-kinase associations from low-throughput or high-throughput phosphoproteomics data
Measurement: association by data aggregation

Genes (5):
CRK, IGF1R, IRS1, PDPK1, SIRPA
